# membrane repolarization during atrial cardiac muscle cell action potential

Organism: Bos taurus
Source: Gene Ontology annotations
Aspect: biological process
Evidence codes: IEA electronic annotation

The process in which ions are transported across a membrane such that the atrial cardiomyocyte membrane potential changes in the direction from the positive membrane potential at the peak of the action potential towards the negative resting potential.

Genes annotated directly (3):
- KCNA5 (potassium voltage-gated channel subfamily A member 5): involved in, IEA
- KCNQ1 (potassium voltage-gated channel subfamily Q member 1): involved in, IEA
- KCNJ5 (potassium inwardly rectifying channel subfamily J member 5): involved in, IEA

Identifier: GO:0098914
Parent terms: is a membrane repolarization during cardiac muscle cell action potential; is a atrial cardiac muscle cell membrane repolarization; part of atrial cardiac muscle cell action potential
